microRNA set: GO0042541 hemoglobin biosynthetic process
Species: Homo sapiens
Database: miEAA, miRWalk GO mature

microRNAs (15):
- hsa-let-7b-5p
- hsa-miR-106b-3p
- hsa-miR-107
- hsa-miR-10b-5p
- hsa-miR-138-5p
- hsa-miR-148b-3p
- hsa-miR-18a-5p
- hsa-miR-199b-5p
- hsa-miR-20a-5p
- hsa-miR-20b-5p
- hsa-miR-26b-5p
- hsa-miR-31-3p
- hsa-miR-33a-5p
- hsa-miR-424-5p
- hsa-miR-519c-3p
